TRC complex
Mus musculus, Gene Ontology annotations

A protein complex found in yeast that contains GET4, MDY2 (GET5), SGT2, and at least two heat shock proteins, HSP104 and YBR137W. The TRC complex transfers tail-anchored (TA) proteins to GET3 for targeting to the endoplasmic reticulum membrane.

Identifier: GO:0072380
Synonyms: TMD recognition complex
Parent terms: is a ER membrane insertion complex
Aspect: cellular component
Evidence codes: IBA biological aspect of ancestor

Genes annotated directly (2):
- Sgtb (small glutamine-rich tetratricopeptide repeat (TPR)-containing, beta): part of, IBA
- Sgta (small glutamine-rich tetratricopeptide repeat (TPR)-containing, alpha): part of, IBA
